# inositol-3,4,6-trisphosphate 1-kinase activity

Organism: Xenopus laevis
Source: Gene Ontology annotations
Aspect: molecular function
Evidence codes: IEA electronic annotation

Catalysis of the reaction: 1D-myo-inositol 3,4,6-trisphosphate + ATP = 1D-myo-inositol 1,3,4,6-tetrakisphosphate + ADP + H+.

Genes annotated directly (1):
- itpk1.L (inositol-tetrakisphosphate 1-kinase L homeolog): enables, IEA

Identifier: GO:0052835
Synonyms: inositol 3,4,6-trisphosphate 1-kinase activity
Parent terms: is a inositol trisphosphate kinase activity
